Compounds and their targets, DrugCentral
Organism: Saccharomyces cerevisiae (strain ATCC 204508 / S288c)

sulpiride: Carbonic anhydrase (NCE103; pKi 6.91; enzyme)
sultiame: Carbonic anhydrase (NCE103; pKi 5.99; enzyme)
tamoxifen: C-8 sterol isomerase (ERG2; pKi 5.82; enzyme)
tavaborole: Leucine--tRNA ligase, cytoplasmic (CDC60; pKi 5.73; enzyme)
testosterone: C-8 sterol isomerase (ERG2; pKi 5.11; enzyme)
thiethylperazine: Pleiotropic ABC efflux transporter of multiple drugs (PDR5; pIC50 5.64; transporter)
thioridazine: Pleiotropic ABC efflux transporter of multiple drugs (PDR5; pIC50 5.89; transporter)
topiramate: Carbonic anhydrase (NCE103; pKi 6.96; enzyme)
trifluoperazine: C-8 sterol isomerase (ERG2; pKi 6.3; enzyme)
trifluoperazine: Pleiotropic ABC efflux transporter of multiple drugs (PDR5; pIC50 5.85; transporter)
trifluperidol: C-8 sterol isomerase (ERG2; pKi 9.82; enzyme)
triflupromazine: Pleiotropic ABC efflux transporter of multiple drugs (PDR5; pIC50 5.31; transporter)
trimethoprim: Dihydrofolate reductase (DFR1; pIC50 4.92; enzyme)
trimetrexate: Dihydrofolate reductase (DFR1; pIC50 7.38; enzyme)
triparanol: C-8 sterol isomerase (ERG2; pKi 8.7; enzyme)
trypan blue: Tyrosine-protein phosphatase 1 (PTP1; pIC50 5.13; enzyme)
valdecoxib: Carbonic anhydrase (NCE103; pKi 6.18; enzyme)
zoledronic acid: Geranylgeranyl pyrophosphate synthase (BTS1; pKi 6.59; enzyme)
zolpidem: CAAX prenyl protease 2 (RCE1; pAC50 4.77; enzyme)
zonisamide: Carbonic anhydrase (NCE103; pKi 6.97; enzyme)
